DCUN1D5
Homo sapiens, Enrichr library BioPlex 2017

Set type: proteins that physically interact with the named protein or belong to its complex
Resource: http://bioplex.hms.harvard.edu/

Genes (10):
CD70 FAM177A1 GNAI3 LYPD3 MAPK14 ORMDL1 PACC1 PNKD RNF111 TMEM213
